# tritocerebrum

Organism: Drosophila melanogaster
Source: FlyBase phenotype annotations (phenotypic class, or the anatomical structure affected)

Neuromere of intercalary segment, located between the deutocerebrum and the gnathal ganglion (Urbach and Technau, 2003; Hartenstein et al., 2018).

Genes whose perturbation gives this phenotype (1):
- lab (labial): lab<14> PMID:9521896

Further genes annotated to more specific terms (9):
vnd, Dr, exd, vvl, btd, ems, D, comm, ttk

Identifier: FBbt:00003999
Synonyms: tritocerebral neuromere
Parent terms: is a neuromere; part of intercalary segment; part of supraesophageal ganglion
Child terms with annotated genes: embryonic tritocerebrum (6); tritocerebral neuroblast (1); larval tritocerebrum (4); adult tritocerebrum (3)
